microRNA set: NONMMUG021342
Species: Mus musculus
Database: miEAA, NPInter mature

microRNAs (1):
mmu-miR-129-2-3p
